Disease: autosomal recessive intellectual developmental disorder 18
Species: Rattus norvegicus
Database: Rat Genome Database disease ontology annotations
Description: An autosomal recessive intellectual developmental disorder that is characterized by impaired intellectual development with or without epilepsy and that has material basis in homozygous or compound heterozygous mutation in the MED23 gene on chromosome 6q23.
Identifier: DOID:0081190
Synonyms: Intellectual developmental disorder, autosomal recessive 18, with or without epilepsy; INTELLECTUAL DISABILITY, AUTOSOMAL RECESSIVE 18; MED23-RELATED CONDITION; Mental Retardation, Autosomal Recessive 18; MRT18
Parent terms: is a autosomal recessive intellectual developmental disorder
Evidence codes: ISO sequence orthology

Genes annotated directly (1):
- Med23 (mediator complex subunit 23): ISO from OMIM; ISO from ClinVar PMID:25741868
